# D-alanine catabolic process

Organism: Sus scrofa
Source: Gene Ontology annotations
Aspect: biological process
Evidence codes: IBA biological aspect of ancestor; IEA electronic annotation

The chemical reactions and pathways resulting in the breakdown of D-alanine.

Genes annotated directly (1):
- DAO (D-amino acid oxidase): involved in, IEA; IBA

Identifier: GO:0055130
Synonyms: (2R)-2-aminopropanoic acid catabolic process
Parent terms: is a D-amino acid catabolic process
